Organism: Bos taurus
Source: Gene Ontology annotations
Aspect: biological process
Evidence codes: IEA electronic annotation

Genes annotated directly (2):
- TET2 (tet methylcytosine dioxygenase 2): involved in, IEA
- ZFPM1 (zinc finger protein, FOG family member 1): involved in, IEA

Further genes annotated to more specific terms (160):
ADAM17, ADGRG3, AIRE, ANXA1, ARID3C, ASCL2, ATF2, AXL, BAP1, BATF, BATF2, BCL6, BMP4, CAMK4, CCN4, CD28, CD3D, CD3E, CD3G, CD4, CD79A, CD81, CD8A, CEBPA, CEBPE,
CEBPG, CHD7, CSF1, CSF1R, CSF2, CSF3, CTSV, DCAF1, DCSTAMP, DLL1, DOCK10, EOMES, F2RL1, FADD, FAM174C, FARP2, FLT3, FNIP1, FOXP3, GAB2, GATA1, GATA2, GATA3, GLI3, GPHR,
GPR183, GPS2, ICOS, IFNG, IKZF1, IKZF3, IL10, IL12A, IL12B, IL15, IL21, IL2RG, IL31RA, IL33R, IL4, IL6, IREB2, IRF2BP2, IRF4, IRF8, JAGN1, KDM1A, KIT, KMT2A, LBR,
LCK, LEF1, LEP, LEPR, LFNG, LOC101905453, LOC504295, LY6D, LY9, LYL1, LYN, MFNG, MR1, MS4A1, MTOR, MYB, MYH9, NFIL3, NFKBIZ, NOTCH2, NR3C1, NRROS, OCSTAMP, PBX1, PDP2,
PHF14, PLCG2, POU2AF1, PRR7, PRTN3, PTCRA, PTK2B, PTPRC, QKI, RABL3, RAG1, RAG2, RELB, RHOA, RHOH, RIPK3, RSAD2, RXRA, SBNO2, SEMA4A, SH3PXD2A, SHH, SIRT1, SLC25A5, SLC39A7,
SLC4A2, SMC2, SMC4, SNX10, SOCS1, SPIB, SRP54, ST3GAL1, STAT3, STAT5A, STAT5B, TAL1, TBK1, TBX21, TCTA, TFRC, TGFB1, THEMIS, THOC5, TMEM98, TMIGD2, TNFRSF11A, TNFSF11, TNFSF8, TOP2B,
TRAF3IP2, TRAF6, TRPM2, TYROBP, UCP2, VPS54, YY1, ZAP70, ZBTB46, ZFP36L2

GO term: leukocyte differentiation
The process in which a relatively unspecialized hemopoietic precursor cell acquires the specialized features of a leukocyte. A leukocyte is an achromatic cell of the myeloid or lymphoid lineages capable of ameboid movement, found in blood or other tissue.
Identifier: GO:0002521
Synonyms: immune cell differentiation; leucocyte differentiation
Parent terms: is a cell differentiation; part of hemopoiesis
Child terms with annotated genes: myeloid leukocyte differentiation (60); mononuclear cell differentiation (130)
